GW635815X
Homo sapiens, Probes & Drugs

Targets (5):
- AXL (AXL receptor tyrosine kinase): inhibitor; biochemical pActivity 5.79
- CLK1 (CDC like kinase 1): inhibitor; biochemical pActivity 6.22
- CLK2 (CDC like kinase 2): inhibitor; biochemical pActivity 6.48
- CLK4 (CDC like kinase 4): inhibitor; biochemical pActivity 6.07
- NTRK1 (neurotrophic receptor tyrosine kinase 1): inhibitor; biochemical pActivity 6.02
